Organism: Homo sapiens
Source: ChEA3 tissue library, lung
Content: genes co-expressed with the factor in samples of this tissue

Co-expressed genes (300):
HECTD4, ATG2B, USP34, SMG1, MED13L, UBN2, ZZEF1, BLTP1, PIKFYVE, MDN1, WDFY3, VPS13C, VPS13A, ZBTB40, ZC3H11A, AFF1, OGT, ZMYM2, KANSL1, RNF213, NKTR, MED13, USP24, NF1, TEP1,
CHD2, WASH5P, CPLANE1, BIRC6, HERC2P9, DMXL1, HERC1, NFAT5, ASH1L, FBXW2, SETD5, UBR3, DENND11, PCNX1, ELK4, KMT2D, DMTF1, KMT2C, SETD2, VPS13D, LRRC37A4P, ZBTB37, RAB11FIP1P1, TSC1, MON2,
DOP1A, DGKH, HERC2P2, KANSL1L, CDK13, NPIPB4, DDX17, ZNF514, RP11-274B21.1, PUM2, CICP14, NSD1, BPTF, RALGAPB, ATM, DYRK1A, KIF1B, SMG1P1, HERC2, SREK1, BRAF, TARBP1, AP000769.1, HTT, RALGAPA2,
WDR11, BTAF1, DICER1, DST, VPS54, MACF1, KIDINS220, BRWD1, CLASP2, NBPF12, AFF4, GTF2I, UBR5, AKAP11, YTHDC2, FRYL, ALMS1, DNAAF9, ZNF609, CREBZF, RBM26, PRR14L, SRRM2, DMXL2, SP1,
TANC1, WDR27, MRTFB, LRBA, MAP3K2, PKD1P1, FBXO11, ZBED6, EP300, CHD6, AFDN, CFLAR, SPG11, ZBTB44, TUT4, CHD9, UTRN, AHSA2P, BAZ2B, ACACA, PATJ, POGZ, SOS2, MPDZ, MTR,
PCM1, ARID1B, PSMD10P1, ZNF248, SMAD4, HEATR5B, SPAG9, MARF1, NBPF9, DNHD1, GOLGB1, ARHGEF12, NPIPA1, PDS5A, ANKHD1, DOCK4, TRRAP, MYCBP2, OBSCN, NUFIP2, DOCK1, DDX39B, STRN, NBEAL1, MAGI3,
DDI2, STAG3L5P, HELZ, LRRC37A2, TNRC6A, PAN2, WNK1, RBM12B, CDC42BPA, BMS1P1, ZNF507, RNF169, MCM3AP, ZKSCAN8, ZNF780B, RAPH1, DOCK9, PFN1P2, ZDHHC21, CEP350, ATAD2B, RP11-188C12.2, OGA, HUWE1, SENP6,
CCDC93, CCDC14, EP400, SETX, NPIPB5, SPDYE16, ANKRD36, ARHGEF11, ABCA5, MLLT10, NBPF10, ENOSF1, RNPC3, CUL9, ZFYVE16, GPATCH2L, NCOA2, MGA, CASD1, BRWD3, CLOCK, ATOSA, TRIP12, SMAD2, N4BP2L2,
RP11-1023L17.1, WDR26, ECPAS, HNRNPH1, UNC13B, RICTOR, NPEPPS, UBR2, PTAR1, RC3H1, SOS1, ARFGEF1, MDM4, ZCCHC14, ZFYVE26, VPS13B, NBPF19, TRPM7, AKAP9, ZNF621, RBM33, NBEA, SCAF8, USP9Y, SYNE2,
MYSM1, PHC3, GOLGA8N, PAFAH1B1, TAS2R3, TRIM66, MTUS1, STAG3, PPP1R9A, ZDHHC17, PIK3C2A, ARFGEF2, ZNF33B, KMT2A, PARP14, MPRIP, BLTP2, OTUD4, TAS2R30, SMC5, TET3, SFSWAP, ZSCAN29, ZNF33A, MLLT6,
PRRC2C, RBM5, RABGAP1, CH17-64J14.4, BOD1L1, USP53, SMG1P3, STOX2, CCNT2, MAMDC4, PTPRM, SZT2, TANC2, MZF1, EPC2, ZNF532, PDE7A, FLCN, SPTBN1, CREBBP, RPL6P7, ACIN1, MKLN1, CLASP1, INO80D,
NSUN5P1, VMP1, TXLNGY, TIA1, HP1BP3, NAIP, ZNF704, CD46, GIGYF1, STARD9, PHKA2, RP11-958N24.1, PPP1R12B, SETBP1, SMG1P5, PURA, ANKRD17, LIMD1, TAS2R20, ZNF862, NPHP3, PHIP, UBR4, RANBP2, AKAP13

Transcription factor: NR2C2 (nuclear receptor subfamily 2 group C member 2)
